microtubule severing ATPase activity
Caenorhabditis elegans, Gene Ontology annotations

Catalysis of the reaction: ATP + H2O = ADP + phosphate. Catalysis of the severing of a microtubule at a specific spot along its length, coupled to the hydrolysis of ATP.

Identifier: GO:0008568
Synonyms: ATP phosphohydrolase (tubulin-dimerizing); microtubule-severing ATPase activity
Parent terms: is a polypeptide conformation or assembly isomerase activity; is a catalytic activity, acting on a protein; is a ATP-dependent activity; is a microtubule destabilizing activity
Aspect: molecular function
Evidence codes: EXP inferred from experiment; IBA biological aspect of ancestor; IC inferred by curator; IDA direct assay; IEA electronic annotation; IMP mutant phenotype; NAS non-traceable author statement

Genes annotated directly (5):
- mei-1 (Meiotic spindle formation protein mei-1): enables, IDA PMID:10809666; IMP PMID:28783150; IDA PMID:32412594; IDA PMID:41258800; 1 more
- figl-1 (AAA domain-containing protein;Fidgetin-like protein 1;Spastin/Vps4 C-terminal domain-containing protein): enables, IBA
- F47G4.4 (WD_REPEATS_REGION domain-containing protein): contributes to, IDA PMID:10809666
- spas-1 (Spastin homolog): enables, IMP PMID:17531954; IC PMID:18202664; IDA PMID:19619244; EXP PMID:22561316; 2 more
- F47G4.5 (Katanin_con80 domain-containing protein): contributes to, IDA PMID:10809666

Complexes and other annotated entities (1):
- Katanin complex: enables, NAS PMID:10809666
